NCI-H510A
Homo sapiens, Harmonizome dataset Sanger Dependency Map Cancer Cell Line Proteomics

cell line derived from Small Cell Lung Carcinoma Metastasis (Cell Model Passports, SIDM00927)

Link: https://cellmodelpassports.sanger.ac.uk/passports/SIDM00927
Set type: cell line
Association: gene-cell line associations by differential expression of genes across cell lines
Measurement: protein expression by mass spectrometry

Higher abundance (100):
ACADM, ACIN1, ACTA2, ADAMTS12, ATAD1, ATAD3A, ATF2, AUH, BEND3, BRI3BP, C1orf122, CASZ1, CBX1, CCSER1, CENPB, CENPC, CEP41, CHTOP, COQ7, COTL1, DIABLO, DNAJC10, DRAP1, ELAVL1, ENPP4,
ERH, ERI3, FUNDC2, GAN, GDE1, HMGB3, HNRNPA3, HNRNPDL, HNRNPH2, HNRNPH3, HNRNPK, HNRNPL, HNRNPR, HP1BP3, HPSE, ILF3, KNOP1, LOC101927523, LOC105369747, LONP1, MEAF6, MON2, NCOA5, NIPSNAP3A, NONO,
NSMCE4A, NUDCD1, OLA1, OR4K3, PABPC4, PAIP2, PBRM1, PDCD6, PDE10A, PEX14, PHF20L1, PPIE, PPT1, PRKRA, PTBP2, PTGR3, RAD18, RBM12B, RBM15, RBM4B, RBMX, RBMXL1, RDH14, RIPK1, RPRD1A,
SAFB, SFPQ, SIN3A, SMC6, SNIP1, SPOUT1, SRSF1, SRSF3, SRSF7, SYNE2, TARDBP, THOC6, THRAP3, TMED1, TMED5, TMEM98, TRIQK, TRIT1, UBTF, YRDC, ZBTB18, ZFR, ZMYND8, ZNF326, ZNF638

Lower abundance (100):
FKBP15 QKI TUBGCP3 HAUS6 TMF1 SLC39A14 PPP4R1 GPR107 ADA STK36 AGTPBP1 TAOK3 WIPI2 AAGAB FAT1 CKAP5 SLC35D3 TSPYL1 ETS1 ZYX PSMB8 MTF1 PKLR CDC123 STAT3
TTK PTPN7 BAG3 MLF2 TBC1D10B SMAD4 LDAF1 ACYP2 RBFOX2 SFXN3 COA4 TPD52L2 PCYT1A SDCBP ARFGAP2 EVPL RASA1 DYSF MIX23 KCNIP3 BRMS1 ZFAND6 GPR179 PRKD2 MLH1
TDRD7 TFRC RMI1 XRN1 PARP4 SRC CTSL ZNF593 ETFA NOB1 ACOT2 GPR82 GPN1 DHRS11 DIP2B PDLIM3 MMAA AHNAK UBL4A RFTN1 NUMBL CLTCL1 TPM4 SCRN2 PXN
MGAT2 ELF1 UNC45A HABP4 LOC100131158 UBE2C CRLF3 BCL11A PRKCA CSPG4 SGTB TSR2 ASB9 SCYL1 ANLN LOC105373020 KIAA0040 CUTC AP1M1 TXNDC9 TNC COX16 DNAH6 NLE1 PSMC3IP
